Set: HP_HYPERNASAL_SPEECH
Species: Homo sapiens
Database: MSigDB 2026.2.Hs, Human Phenotype Ontology
Description: Hypernasal speech. A type of speech characterized by the presence of an abnormally increased nasal airflow during speech associated with structural abnormality of the nasal passages. []
Exact source: HP:0001611

Members (110):
- MATR3 (matrin 3)
- GRHL3 (grainyhead like transcription factor 3)
- MYMX (myomixer, myoblast fusion factor)
- SCN4A (sodium voltage-gated channel alpha subunit 4)
- UPF3B (UPF3B regulator of nonsense mediated mRNA decay)
- UFD1 (ubiquitin recognition factor in ER associated degradation 1)
- PYROXD1 (pyridine nucleotide-disulphide oxidoreductase domain 1)
- NALCN (sodium leak channel, non-selective)
- LIFR (LIF receptor subunit alpha)
- MED12 (mediator complex subunit 12)
- ZBTB18 (zinc finger and BTB domain containing 18)
- DLG1 (discs large MAGUK scaffold protein 1)
- RILPL1 (Rab interacting lysosomal protein like 1)
- MGME1 (mitochondrial genome maintenance exonuclease 1)
- ATP6V0A2 (ATPase H+ transporting V0 subunit a2)
- PWRN1 (Prader-Willi region non-protein coding RNA 1)
- SPG7 (SPG7 matrix AAA peptidase subunit, paraplegin)
- SLC3A1 (solute carrier family 3 member 1)
- COL9A1 (collagen type IX alpha 1 chain)
- KDM6B (lysine demethylase 6B)
- MGP (matrix Gla protein)
- PREPL (prolyl endopeptidase like)
- SYT2 (synaptotagmin 2)
- GP1BB (glycoprotein Ib platelet subunit beta)
- PPM1B (protein phosphatase, Mg2+/Mn2+ dependent 1B)
- PLEC (plectin)
- NPAP1 (nuclear pore associated protein 1)
- BAG3 (BAG cochaperone 3)
- CAMTA1 (calmodulin binding transcription activator 1)
- SNORD116-1 (small nucleolar RNA, C/D box 116-1)
- CAMKMT (calmodulin-lysine N-methyltransferase)
- COMT (catechol-O-methyltransferase)
- XPO1 (exportin 1)
- MUSK (muscle associated receptor tyrosine kinase)
- NOTCH3 (notch receptor 3)
- SNORD115-1 (small nucleolar RNA, C/D box 115-1)
- SHOC2 (SHOC2 leucine rich repeat scaffold protein)
- ZDHHC9 (zDHHC palmitoyltransferase 9)
- COBLL1 (cordon-bleu WH2 repeat protein like 1)
- REL (REL proto-oncogene, NF-kB subunit)
- TRAPPC11 (trafficking protein particle complex subunit 11)
- ARHGEF38 (Rho guanine nucleotide exchange factor 38)
- SRPX2 (sushi repeat containing protein X-linked 2)
- PWAR1 (Prader Willi/Angelman region RNA 1)
- HERC2 (HECT and RLD domain containing E3 ubiquitin protein ligase 2)
- MYOT (myotilin)
- SLC18A2 (solute carrier family 18 member A2)
- MYPN (myopalladin)
- BCL11A (BCL11 transcription factor A)
- NECTIN1 (nectin cell adhesion molecule 1)
- PABPN1 (poly(A) binding protein nuclear 1)
- SELENON (selenoprotein N)
- TPM3 (tropomyosin 3)
- PCNT (pericentrin)
- CEP104 (centrosomal protein 104)
- ERI1 (exoribonuclease 1)
- CDH1 (cadherin 1)
- ESS2 (ess-2 spliceosome associated protein)
- SEC24C (SEC24 homolog C, COPII component)
- DGCR8 (DGCR8 microprocessor complex subunit)
- DLX4 (distal-less homeobox 4)
- TWNK (twinkle mtDNA helicase)
- AAAS (aladin WD repeat nucleoporin)
- TP63 (tumor protein p63)
- ATG7 (autophagy related 7)
- TUBB6 (tubulin beta 6 class V)
- GMPPA (GDP-mannose pyrophosphorylase A)
- MSX1 (msh homeobox 1)
- CNOT2 (CCR4-NOT transcription complex subunit 2)
- MAGEL2 (MAGE family member L2)
- DYNC1I2 (dynein cytoplasmic 1 intermediate chain 2)
- RIC1 (RIC1 partner of RAB6A GEF complex)
- IQSEC2 (IQ motif and Sec7 domain ArfGEF 2)
- IL1RAPL1 (interleukin 1 receptor accessory protein like 1)
- LRP12 (LDL receptor related protein 12)
- POLG (DNA polymerase gamma, catalytic subunit)
- KANSL1 (KAT8 regulatory NSL complex subunit 1)
- JMJD1C (jumonji domain containing 1C)
- TPM2 (tropomyosin 2)
- CADM3 (cell adhesion molecule 3)
- UNC45B (unc-45 myosin chaperone B)
- SNRPN (small nuclear ribonucleoprotein polypeptide N)
- ARHGAP29 (Rho GTPase activating protein 29)
- PHF8 (PHD finger protein 8)
- MYH3 (myosin heavy chain 3)
- ARVCF (ARVCF delta catenin family member)
- RREB1 (ras responsive element binding protein 1)
- UBB (ubiquitin B)
- SNRPB (small nuclear ribonucleoprotein polypeptides B and B1)
- SET (SET nuclear proto-oncogene)
- BMP4 (bone morphogenetic protein 4)
- GRIN2A (glutamate ionotropic receptor NMDA type subunit 2A)
- CRLF1 (cytokine receptor like factor 1)
- IRF6 (interferon regulatory factor 6)
- TBX1 (T-box transcription factor 1)
- PQBP1 (polyglutamine binding protein 1)
- PDGFRA (platelet derived growth factor receptor alpha)
- SRCAP (Snf2 related CREBBP activator protein)
- TFAP2A (transcription factor AP-2 alpha)
- DGCR2 (DiGeorge syndrome critical region gene 2)
- MKRN3 (makorin ring finger protein 3)
- AMER1 (APC membrane recruitment protein 1)
- SMS (spermine synthase)
- MEGF10 (multiple EGF like domains 10)
- JPH1 (junctophilin 1)
- HIRA (histone cell cycle regulator)
- NONO (non-POU domain containing octamer binding)
- DGCR6 (DiGeorge syndrome critical region gene 6)
- FOXP2 (forkhead box P2)
- NDC1 (NDC1 transmembrane nucleoporin)
